# delta(3,5)-delta(2,4)-dienoyl-CoA isomerase activity

Organism: Rattus norvegicus
Source: Gene Ontology annotations
Aspect: molecular function
Evidence codes: IBA biological aspect of ancestor; IDA direct assay; IEA electronic annotation

Catalysis of the reaction: a (3E,5Z)-dienoyl-CoA = a (2E,4E)-(5,6-saturated)-dienoyl-CoA.

Genes annotated directly (1):
- Ech1 (enoyl-CoA hydratase 1): enables, IDA PMID:11278886; IEA; IBA

Identifier: GO:0051750
Synonyms: delta(3,5),delta(2,4)-dienoyl-coenzyme A isomerase activity; delta3,5-delta2,4-dienoyl-CoA isomerase activity
Parent terms: is a intramolecular oxidoreductase activity, transposing C=C bonds
